GO term: beta selection
Species: Rattus norvegicus
Database: Gene Ontology annotations
Description: The process in which successful recombination of a T cell receptor beta chain into a translatable protein coding sequence leads to rescue from apoptosis and subsequent proliferation of an immature T cell.
Identifier: GO:0043366
Parent terms: is a T cell selection; part of alpha-beta T cell differentiation
Aspect: biological process
Evidence codes: ISO sequence orthology

Genes annotated directly (3):
- Rhoa (ras homolog family member A): involved in, ISO
- Syk (spleen associated tyrosine kinase): acts upstream of or within, ISO
- Zap70 (zeta chain of T cell receptor associated protein kinase 70): acts upstream of or within, ISO
